Organism: Rattus norvegicus
Source: miEAA, miRTarBase mature

microRNAs (3):
rno-miR-292-5p, rno-miR-30a-5p, rno-miR-30e-5p

microRNA set: Syt4
